# ZNF704 (zinc finger protein 704)

Organism: Homo sapiens
Source: ChEA3 tissue library, circulatory
Content: genes co-expressed with the factor in samples of this tissue

Co-expressed genes (300):
NDUFB4P6 GAB1 RP11-289A15.1 UHRF2P1 RABGAP1L GPR52 MTND1P16 MTCYBP32 BEST3 RP11-812D23.1 BAZ2B AGO4 HLF KANK1 LRRC77P ZNF280D BMP2KL LRIG2 ZNF471 C1QTNF7 ZC3H6 KLF12 PRELP GOLGA8J EFCAB13
CORIN STARD9 ADAM20 ARHGEF9 FAM228B TMEM182 KLHL24 SPINK7 CTD-2540L5.9 SOX5 IL5 TDRD3 PGBD2 FRK ZNF91 ZNF670-ZNF695 GAB3 HEYL KIAA1328 MIPOL1 CTC-325H20.7 SGSM1 RP4-809F4.1 PLXDC2 SYNPO2L
SLC2A3P2 AP000857.2 UBN2 ATP9B ZSCAN30 NUDT16L2P MEF2A CC2D2B GRIA1 RCAN2 STK33 UBL5P3 RP11-701H24.9 CCDC171 EPB41L4A SOX6 NEB ORC4 ZNF235 POC1B MYL7 ZNF678 PSMD10P1 RP11-311B14.1 ADSS1
ABCA5 AC074367.1 TAC4 HMGB1P41 DPY19L2 LDLRAD4 MTRFR POTEC MTND5P26 NRXN1 FGF13 LRCH3 PPP1R12B KANSL1L KPNA5 INTU RP11-536C10.3 SETBP1 TPRXL RP11-2A1.1 RP11-33B1.1 ZBTB37 KALRN ZNF264 NOPCHAP1
PLEKHA5 ASTN2 FSIP2 PGM5 ADAMTSL3 AKAP19 WDPCP PCCA NXNL2 ERVW-1 USH2A CCDC125 CCSER1 UTS2B ACOT11 RP11-147L13.7 DISC1 MAOB DPY19L2P1 EFHC1 TTBK2 ZNF483 TMEM212 SPATA6 EYS
DIP2C-AS1 CLASP2 CCDC169 CFAP54 FBXO15 CLN5 RP11-403E24.1 AC002543.2 DLG2 TPH2 SMAD4 B3GAT1 INO80D DMD RPAP2 TEX35 ANKLE1 TMC2 OGN AP000705.8 EIF4E3 RDH13 NFIA SFT2D2 ESR1
UNC80 ASPG ANKRD36C BCAS3 DNM3 ZNF780B ARID2 OR52T1P KLHL3 SYCP1 VPS13B FAM241A BCO2 MPPED2 RP3-415N12.1 TAS2R13 MTATP6P22 NEDD4 ZDHHC15 KLF8 CCDC90B ZNF518A SPTLC3 CLK4 NHLRC2
WTIP ZNF33B MYO9A PPP1R9A KCNV1 POU2F1 MAGI2 MTND4P32 ASB4 AC024560.3 CFLAR POLR1HASP ZNF546 ZNF445 GFRA1 XAF1 SLF2 AL023806.1 FCRL5 ABO RP11-94P14.1 CTPS2 AC023271.1 PGM5P2 CPLANE1
SPATA6L ZNF83 CCDC148 CAPS2 GOLGA8N AC069063.2 GALR1 OPHN1 TRAPPC3L ATP1A2 ATF7IP MGAT4C UBQLN3 FNTA KIAA0825 RP11-95J11.1 ATP10B POU5F2 TTC34 HTN1 ZBTB44 FBXL4 CCDC122 PIK3R1 KMT2A
CCDC141 PCMTD2 AC007000.10 ANKRD36BP2 CPEB3 TRDMT1 BLOC1S6 ATAD2B TBC1D8B SIRT5 ZNF480 ZNF254 RP11-641C17.4 IGFL4 LNPEP RP11-504P24.3 RFX3 DNAH11 ADCY1 RP11-526A4.1 SHISA9 RP11-47I22.4 CTB-78O21.1 ZNF426 ZNF559-ZNF177
LINC02898 RCOR3 CBX3P3 PPP2R2B RP11-597M17.2 ZNF808 MTND2P2 RP11-213G2.3 SGCD RP11-749H20.3 MTND3P6 ANKRD26P4 RNF169 HTN3 AC069063.1 RP5-1021I20.4 ZBTB20 SP1 AKT3 RP11-793H13.12 CYSLTR1 GDAP1L1 PRKAA2 ZNF75BP HERC1
SCART1 MUC20 PLEKHA1 UNC5C DSPP CCDC83 RP11-453N18.1 RDH16 ZBTB10 CD302 DPY19L2P2 TMEM45A ZNF224 SMAD2 COL28A1 SETP10 RP11-330C7.3 ATE1 AP002962.1 TET1 IQCF3 ARHGEF6 METTL25 ZNF84 GPRASP1
